# PMC4060771-170289.f1.pdf-557-SLC2A4RG SLC2A4RG

Organism: Homo sapiens
Source: Enrichr library Rummagene transcription factors
Set type: gene sets mined from supplementary tables of open-access papers
Resource: https://rummagene.com/

Genes (43):
- ADAMTS10 (ADAM metallopeptidase with thrombospondin type 1 motif 10)
- AMMECR1 (AMMECR nuclear protein 1)
- ANKRD16 (ankyrin repeat domain 16)
- BTBD7 (BTB domain containing 7)
- CCDC149 (coiled-coil domain containing 149)
- CD47 (CD47 molecule)
- CDK5RAP2 (CDK5 regulatory subunit associated protein 2)
- CSNK1G1 (casein kinase 1 gamma 1)
- CUX1 (cut like homeobox 1)
- DENND5B (DENN domain containing 5B)
- FAM120A (family with sequence similarity 120 member A)
- FOXRED2 (FAD dependent oxidoreductase domain containing 2)
- GIPC1 (GIPC PDZ domain containing family member 1)
- GSPT1 (G1 to S phase transition 1)
- KATNBL1 (katanin regulatory subunit B1 like 1)
- LPP (LIM domain containing preferred translocation partner in lipoma)
- MBD1 (methyl-CpG binding domain protein 1)
- MBD2 (methyl-CpG binding domain protein 2)
- MYO10 (myosin X)
- NRBP2 (nuclear receptor binding protein 2)
- OSBPL10 (oxysterol binding protein like 10)
- PTMA (prothymosin alpha)
- RFK (riboflavin kinase)
- RPL37A (ribosomal protein L37a)
- RPL37AP8 (ribosomal protein L37a pseudogene 8)
- RWDD4 (RWD domain containing 4)
- RXRA (retinoid X receptor alpha)
- S100PBP (S100P binding protein)
- SMAD2 (SMAD family member 2)
- SOHLH1 (spermatogenesis and oogenesis specific basic helix-loop-helix 1)
- SPCS3 (signal peptidase complex subunit 3)
- SRSF5 (serine and arginine rich splicing factor 5)
- SSBP3 (single stranded DNA binding protein 3)
- STRN3 (striatin 3)
- SUSD4 (sushi domain containing 4)
- TCF25 (TCF25 ribosome quality control complex subunit)
- TIMM17A (translocase of inner mitochondrial membrane 17A)
- TMEM181 (transmembrane protein 181)
- TMPRSS6 (transmembrane serine protease 6)
- UBQLN1 (ubiquilin 1)
- UHRF2 (ubiquitin like with PHD and ring finger domains 2)
- ZMPSTE24 (zinc metallopeptidase STE24)
- ZNF438 (zinc finger protein 438)

Study: PMC4060771
